post-transcriptional regulation of gene expression
Macaca mulatta, Gene Ontology annotations

Any process that modulates the frequency, rate or extent of gene expression after the production of an RNA transcript.

Identifier: GO:0010608
Synonyms: posttranscriptional regulation of gene expression
Parent terms: is a regulation of gene expression
Child terms with annotated genes: regulation of translation (248); post-transcriptional gene silencing (36); regulation of RNA stability (144)
Aspect: biological process
Further genes annotated only to more specific terms: 341
Evidence codes: IBA biological aspect of ancestor; IEA electronic annotation

Genes annotated directly (1):
- METTL16 (methyltransferase 16, RNA N6-adenosine): involved in, IBA; IEA

Genes annotated directly: involved in, IEA (18):
LARP1, LOC698724, FXR1, ATG14, GCNT2, LARP4, ZC3H7B, LIN28B, FMR1, ZC3H7A, ACE, TDRD7, PER1, RIDA, PARP9, MATR3, NUDT21, PUM1

Genes annotated directly: involved in, IBA (11):
CNOT11 PABPC1 PABPC1L PABPC1L2B PABPC4 PABPC4L PABPC5 RBMS1 RBMS2 RBMS3 TRIM71
